Organism: Mus musculus
Source: DIANA-TarBase v9

Targets supported by HITS-CLIP (1):
- Zkscan6 (zinc finger with KRAB and SCAN domains 6)

microRNA: mmu-miR-6347
